# posttranscriptional gene silencing by RNA (GO:0035194)

Organism: Caenorhabditis elegans
Source: WormEnrichr library Coexpression Predicted GO Biological Process 2018
Set type: genes predicted for the term from their co-expression with genes already linked to it

Genes (200):
nfx-1, cid-1, coh-3, dna-2, T16G12.6, coh-4, hcp-2, rgr-1, rod-1, R06F6.8, him-6, spd-2, ced-7, ppw-1, smg-3, K12D12.5, ints-2, hcp-1, ntl-2.2, rde-1, usp28, nop-1, such-1, zyg-9, ubr-5,
mre-11, gcn-2, smgl-1, him-17, tpp-2, rga-3, smgl-2, sun-1, tbck-1, spt-16, orc-1, xpo-7, ZK973.1, pms-2, npp-9, rme-2, sep-1, cku-70, efa-6, depd-5, Y54E10A.11, tbcd-1, rcor-1, ubq-1, aspm-1,
F56D2.2, mdt-17, ddb-1, gon-14, srgp-1, ufd-3, mus-101, tbc-2, F26F2.7, mrp-4, uba-2, catp-6, sqv-5, natc-1, sart-3, klp-18, mut-14, ints-1, sinh-1, M04F3.5, ect-2, lars-1, xpf-1, gex-3, toe-1,
F25G6.9, drh-3, atm-1, aap-1, F52C6.3, ocrl-1, dhc-1, puf-8, parg-1, msh-5, ima-2, msh-2, sec-8, vps-16, clk-2, mel-28, mtr-4, spd-5, imb-3, hira-1, vps-18, pold-1, ima-1, lex-1, mut-7,
fcd-2, parn-1, ifet-1, apc-17, npp-21, npp-6, eri-1, pole-1, znfx-1, let-99, C17G10.1, prp-8, czw-1, trr-1, ubr-1, met-2, nfi-1, athp-2, icp-1, vha-7, uba-1, wee-1.3, tftc-3, par-4, pash-1,
xpd-1, immt-2, npp-3, mrp-7, tim-1, gld-3, cye-1, wrn-1, wago-4, gla-3, npp-14, glp-1, eel-1, gon-4, F44E7.4, acly-2, scc-2, drp-1, rrf-3, npp-10, egl-45, nos-1, pgap-1, crml-1, elpc-1,
cua-1, mtk-1, atl-1, prde-1, sdha-2, lin-5, nmy-2, prg-1, hpr-17, dagl-2, bmk-1, isw-1, klp-19, msh-6, him-1, rcq-5, rad-50, vps-11, cpsf-1, npp-15, scc-1, htp-3, rict-1, imb-2, hsr-9,
R05D3.12, apc-1, chl-1, rpn-2, tat-3, hcp-4, dcr-1, sqv-6, hrde-1, Y57A10A.31, smc-4, cin-4, mlst-8, cpb-3, sin-3, aka-1, kin-18, ego-1, psme-4, let-363, cep-1, rtel-1, gro-1, polq-1, tra-2
